Organism: Canis lupus familiaris
Source: Gene Ontology annotations
Aspect: molecular function
Evidence codes: IBA biological aspect of ancestor; IEA electronic annotation

Genes annotated directly (2):
- NARS2 (asparaginyl-tRNA synthetase 2, mitochondrial): enables, IEA; IBA
- NARS1 (asparaginyl-tRNA synthetase 1): enables, IEA; IBA

GO term: asparagine-tRNA ligase activity
Catalysis of the reaction: L-asparagine + ATP + tRNA(Asn) = AMP + Asn-tRNA(Asn) + diphosphate + 2 H+.
Identifier: GO:0004816
Synonyms: asparaginyl-tRNA synthetase activity
Parent terms: is a aminoacyl-tRNA ligase activity
